Organism: Homo sapiens
Source: Enrichr library Rummagene signatures
Set type: gene sets mined from supplementary tables of open-access papers
Resource: https://rummagene.com/

Labelled up (52):
- A2M (alpha-2-macroglobulin)
- ABCB9 (ATP binding cassette subfamily B member 9)
- AGT (angiotensinogen)
- APOC1 (apolipoprotein C1)
- APOC3 (apolipoprotein C3)
- APOD (apolipoprotein D)
- APOE (apolipoprotein E)
- AQR (aquarius intron-binding spliceosomal factor)
- AZGP1 (alpha-2-glycoprotein 1, zinc-binding)
- C1QB (complement C1q B chain)
- C4BPA (complement component 4 binding protein alpha)
- C5 (complement C5)
- C6 (complement C6)
- C9 (complement C9)
- CFI (complement factor I)
- CP (ceruloplasmin)
- CPN2 (carboxypeptidase N subunit 2)
- CRP (C-reactive protein)
- DEFA5 (defensin alpha 5)
- F10 (coagulation factor X)
- F13A1 (coagulation factor XIII A chain)
- FCN1 (ficolin 1)
- FCN2 (ficolin 2)
- FGG (fibrinogen gamma chain)
- GPX3 (glutathione peroxidase 3)
- HBB (hemoglobin subunit beta)
- HBD (hemoglobin subunit delta)
- HP (haptoglobin)
- HPR (haptoglobin-related protein)
- HPX (hemopexin)
- IGLL1 (immunoglobulin lambda like polypeptide 1)
- IGLL5 (immunoglobulin lambda like polypeptide 5)
- ITIH3 (inter-alpha-trypsin inhibitor heavy chain 3)
- ITIH4 (inter-alpha-trypsin inhibitor heavy chain 4)
- JCHAIN (joining chain of multimeric IgA and IgM)
- KRT1 (keratin 1)
- KRT10 (keratin 10)
- KRT9 (keratin 9)
- LBP (lipopolysaccharide binding protein)
- LGALS3BP (galectin 3 binding protein)
- LRG1 (leucine rich alpha-2-glycoprotein 1)
- MBL2 (mannose binding lectin 2)
- ORM1 (orosomucoid 1)
- ORM2 (orosomucoid 2)
- PROS1 (protein S)
- SAA1 (serum amyloid A1)
- SAA2 (serum amyloid A2)
- SERPINA1 (serpin family A member 1)
- SERPINA3 (serpin family A member 3)
- SERPINF1 (serpin family F member 1)
- SERPING1 (serpin family G member 1)
- VWF (von Willebrand factor)

Set: PMC9937897-mmc1.xlsx-up-regulated-protein Name
Study: PMC9937897
